Organism: Mus musculus
Source: CellMarker 2.0
Tissue: Undefined
Condition: normal

Marker genes (24):
- Adgre1 (adhesion G protein-coupled receptor E1): reported as F4/80; experiment (PMID 34253061)
- Cd14 (CD14 antigen): company (PMID )
- Cd163 (CD163 antigen): company (PMID ); review (PMID 30070144)
- CD204: company (PMID )
- Cd209a (CD209a antigen): reported as CD209, DC-SIGN; company (PMID ); review (PMID 30070144)
- CD301: review (PMID 30070144)
- Clec10a (C-type lectin domain family 10, member A): review (PMID 30070144)
- Csf1r (colony stimulating factor 1 receptor): company (PMID )
- CXCR: review (PMID 30070144)
- Cxcr1 (C-X-C motif chemokine receptor 1): review (PMID 30070144)
- Dectin-1: review (PMID 30070144)
- Fc-epsilon RI-alpha: company (PMID )
- Il10 (interleukin 10): experiment (PMID 25038765)
- Irf4 (interferon regulatory factor 4): company (PMID )
- Itgam (integrin alpha M): experiment (PMID 34253061)
- Lectin: review (PMID 30070144)
- Ly6c1 (lymphocyte antigen 6 family member C1): company (PMID )
- Marco (macrophage receptor with collagenous structure): review (PMID 30070144)
- MGL12: review (PMID 30070144)
- Mrc1 (mannose receptor, C type 1): reported as CD206; company (PMID ); experiment (PMID 32434052, 34253061); review (PMID 30070144)
- Ptprc (protein tyrosine phosphatase receptor type C): experiment (PMID 34253061)
- Retnla (resistin like alpha): reported as RELMalpha; company (PMID )
- scavenger receptor A: review (PMID 30070144)
- scavenger receptor B1: review (PMID 30070144)

Cell type: M2 macrophage, Undefined
Cell Ontology: CL:0000890
Papers: Interleukin-17 Indirectly Promotes M2 Macrophage Differentiation through Stimulation of COX-2/PGE2 Pathway in the Cancer Cells. Cancer research and treatment 2014 (PMID 25038765) | The Role of Metabolic Remodeling in Macrophage Polarization and Its Effect on Skeletal Muscle Regeneration. Antioxidants & redox signaling 2019 (PMID 30070144) | Empagliflozin protects heart from inflammation and energy depletion via AMPK activation. Pharmacological research 2020 (PMID 32434052) | Pneumococcal Extracellular Vesicles Modulate Host Immunity. mBio 2021 (PMID 34253061)
